Organism: Xenopus tropicalis
Source: Gene Ontology annotations
Aspect: biological process
Evidence codes: IBA biological aspect of ancestor

Genes annotated directly (1):
- slc5a5 (solute carrier family 5 member 5): involved in, IBA

GO term: iodide transmembrane transport
The process in which iodide is transported across a membrane.
Identifier: GO:1904200
Parent terms: is a iodide transport; is a monoatomic anion transmembrane transport
